SEPHS2 (Homo sapiens): relations recorded in curated interaction databases

SEPHS2 interacts with ARHGEF5 (BioGRID) [PMID 21988832]; CCL22 (IntAct/BioGRID) [PMID 28514442, 33961781]; CDK9 (BioGRID) [PMID 35831314]; CDPF1 (BioGRID) [PMID 33961781]; CLIC3 (BioGRID) [PMID 26344197]; DDX6 (BioGRID) [PMID 35831314]; EIF2AK2 (BioGRID) [PMID 35831314]; ENDOV (IntAct/BioGRID) [PMID 26186194, 28514442, 33961781]; FAM86C1P (BioGRID) [PMID 33961781]; LAGE3 (BioGRID) [PMID 22939629]; LOXL4 (IntAct/BioGRID) [PMID 26186194, 28514442]; MKI67 (BioGRID) [PMID 35831314]; MOV10 (BioGRID) [PMID 22658674]; MRI1 (BioGRID) [PMID 35831314]; NEK4 (IntAct/BioGRID) [PMID 25798074]; NXF1 (BioGRID) [PMID 22658674]; PARK7 (BioGRID) [PMID 18626009]; PITRM1 (BioGRID) [PMID 35831314]; PLOD1 (BioGRID) [PMID 35831314]; RBM8A (BioGRID) [PMID 22939629]; SEC24A (BioGRID) [PMID 22939629]; SEPHS1 (BioGRID) [PMID 33961781, 35831314]; TNNC2 (BioGRID) [PMID 33961781]; TOP3B (BioGRID) [PMID 35748872]; TRIM67 (BioGRID) [PMID 36215168].
SEPHS2 interacts with UBA2 (BioGRID) [PMID 22939629]; UMPS (BioGRID) [PMID 26344197]; ZNF408 (IntAct/BioGRID) [PMID 28514442, 33961781].
SEPHS2 is in a complex with SEPHS1 (CORUM) [PMID 28414460]; SEPSECS (CORUM) [PMID 28414460].